# PD187422

Organism: Homo sapiens
Source: Probes & Drugs

Targets (11):
- HDAC1 (histone deacetylase 1): biochemical pActivity 6.61
- HDAC7 (histone deacetylase 7): cellular pActivity 6.61
- HDAC3 (histone deacetylase 3): cellular pActivity 6.61
- HDAC6 (histone deacetylase 6): cellular pActivity 6.61
- HDAC2 (histone deacetylase 2): cellular pActivity 6.61
- HDAC8 (histone deacetylase 8): cellular pActivity 6.61
- HDAC11 (histone deacetylase 11): cellular pActivity 6.61
- HDAC4 (histone deacetylase 4): cellular pActivity 6.61
- HDAC5 (histone deacetylase 5): cellular pActivity 6.61
- HDAC10 (histone deacetylase 10): cellular pActivity 6.61
- HDAC9 (histone deacetylase 9): cellular pActivity 6.61
